Gene list: KEGG_PENTOSE_AND_GLUCURONATE_INTERCONVERSIONS
Species: Homo sapiens
Database: MSigDB 2026.2.Hs, KEGG legacy pathways
Description: Pentose and glucuronate interconversions
Exact source: hsa00040

Members (28):
AKR1B1, CRYL1, DCXR, DHDH, GUSB, RPE, RPEL1, UGDH, UGP2, UGT1A1, UGT1A10, UGT1A3, UGT1A4, UGT1A5, UGT1A6, UGT1A7, UGT1A8, UGT1A9, UGT2A1, UGT2A3, UGT2B10, UGT2B11, UGT2B15, UGT2B17, UGT2B28,
UGT2B4, UGT2B7, XYLB
